Organism: Homo sapiens
Source: DSigDB
Evidence: ChEMBL activity

Targets (2):
- NFE2L2 (NFE2 like bZIP transcription factor 2): Potency 16360.1 nM
- EHMT2 (euchromatic histone lysine methyltransferase 2): Potency 9466.2 nM

Compound: actinonin
